Organism: Homo sapiens
Source: GeneSigDB
Tissue: Bone Marrow
Study organism: Human
Platform: affy_U133Plus2
Source paper: PMID 17023574, TableS11

Genes (1793):
H1-10 SLMAP EIF3E EEF2 MTRES1 RPS21 ACOT13 GYG1 JUND CDK2AP2 SPEN KBTBD4 ZNF263 TRIM25 CLCN7 CTPS1 PGAP1 SHMT2 UQCR11 RBM15 CLEC2D SECISBP2L FAU CIRBP MAN2C1
IDS ZXDC PALM2AKAP2 CD46 RSF1 RIC8B PQBP1 CCSER2 BOLA2 ARID5B OTUD1 USP33 NDUFS8 CD99 RP13-178D16.2 DPAGT1 HS6ST1 FAM120AOS UBE2R2 RAB28 AC012318.1 RAPGEF6 TIMM10 HINT1 POLR2H
SREK1 VBP1 ZNF71 SNORA51 RP11-622K12.1 EIF1 YARS1 SLC39A8 GTF2I NDUFS7 AK3 MUC4 MTRR MYO6 CD47 DBF4 GABARAPL3 FAIM TAF11 RAB11FIP2 NACA4P TRAFD1 SEL1L3 PDK1 RP11-706O15.5
PPM1K DCTD RSL1D1 NOP58 RAB7A CKAP4 PNKP U2AF2 GOLGA8IP HERC5 NUDT16 TOMM5 CFLAR TNFSF10 IGLL3P COX5A RPL22 HERC1 HLA-F FBXO9 ELK3 RPF2 HSPD1 LMNB2 KANK1
ADAM17 BCL11A ZNF638 LAMTOR1 ABRAXAS2 RP11-573D15.2 PSMB10 TXN TENT4A NBEAL1 ANAPC16 SKIC8 PDE12 DAPL1 AC010859.1 POMGNT1 MARCKS POU2AF1 ALG2 CEACAM1 NR1D2 PRPF40A MBTPS1 HACD3 GLS
RABGAP1 ADISSP KMT5B NELFB WASHC2C ZNF827 HNRNPUL2 GOLGA4 MED20 RUBCN PARP12 DNAAF4 TCF12 KCTD20 MYL12B CFL1 AC010422.1 PABPC1 XRCC6 MAP4 KPNA4 COX4I1 SRSF1 UBR5 SLC25A38
IRF3 VARS1 ABI2 ORMDL1 POLR2L RTL6 INTS5 RABEP1 BMPR2 DDX5 TP53INP1 TIA1 SFN FBXW7 INTS13 FCER1A MCFD2 RPS17 MRM2 SCFD2 SLC1A4 RHOQP2 R3HDM1 MYCBP2 FUBP3
PIGC TRIM44 SET LIN7C MRPL16 MDM2 ATP13A3 TARS3 SNAP29 ZBTB20 UTRN DENND10 STK3 COPB1 UBE2B TMED3 RPL30 UBAP2 AC012652.1 TUBB4A DENND1C CARNMT1 HIVEP3 AC004540.5 SNORD58A
BTBD3 FXYD5 EIF4A2 SSB ADAM10 YIPF3 PSMB5 PREPL TPR AL592284.1 SNAPC5 WAS CCHCR1 PLCL1 SNORD65 NSD3 RAB12 RAN SRP72 HDGF DNAJC10 SEC61B MLLT3 TMX3 ZNF785
DDX17 NCOA2 SETD9 CLSTN1 KTN1 FKBP2 OTUB1 POU2F2 MAP3K5 EDF1 ZFP36 H3-3A MIR1226 STRIP1 CDC26 ZBTB44 ERLEC1 RAP2A LTA4H SYNCRIP LYPLAL1 PAPPA2 C21orf91 PDE4C FBL
AHI1 FAM3C OGA HMG20A PHC3 DDB1 POLR1D ZFC3H1 DSPP UBQLN1 LAMP3 EIF1AD DST EZR SLC25A20 GHITM EBNA1BP2 RPLP1 C6orf62 PIN4 MIER3 UBP1 PUM2 SPG21 LPIN1
BRMS1L SYNE2 MSI2 ZBTB26 SLC17A9 ENY2 TCEA1 TOM1L2 RANBP6 ZFR ZBTB5 DIS3L MESD SLC38A2 SNORD68 CCT3 LCOR MKNK2 RPS9 PELI1 RPL7L1 HNRNPR BMS1P1 ARMCX3 PRKCSH
AIM2 GSK3B CFAP47 ANP32B ATP5MG UBQLN2 EMB COMMD3 POLR3K BIN3 AIP ZNF770 RP11-244H3.2 ARHGEF3 ZNF232 RNASEH2C RNF20 FOXO3 RAB18 PAM PPP2R3C PSIP1 BUB3 SOCS6 BNIP3
DNAJC1 JTB MZT2A ALCAM PPM1B TGOLN2 MTMR1 NEK1 TCERG1 ZNF512B YBEY PAICS RETREG3 TNFRSF11A ASH1L TMCO1 NDUFA13 ZNHIT6 NUCKS1 FLI1 ELP2 ATP5PD EMC4 CSRNP2 PDLIM5
UBA5 GAPDH PTPN2 UBA52 H2AC6 RNGTT CSK CXCR4 PTBP3 UBE2W AHSA2P HSP90AA1 RPS25 CDC42SE1 RNF39 AASDHPPT BTG1 ATP11B METTL3 PPP1CA SLC16A14 PTCH1 REPIN1 SAP130 ARSG
FIS1 MTERF4 IARS2 UGP2 SND1 KLF6 MRPS25 SEC11A ZNF672 GATA2 NDUFB9 SLC39A11 RPS15 RCN2 SPMIP4 MRPL34 BLTP1 TMEM220 ANKRD37 ARL6IP1 H1-2 LAMTOR5 REXO2 ITSN2 RIT1
RPS19 ARMC1 H2BC5 LARS1 ANXA2 GLG1 TMEM156 CPEB2 ARID4B MIOS ZBTB35 CYB5R4 STAG2 RP11-466H18.1 CCT7 AC040173.1 DDHD1 RNU7-45P SUMO2 WIPI2 IPO7 CCNT2 TMEM147 PPHLN1 CYREN
MAN2A2 GPBP1L1 NSL1 ATP7B RP11-58B17.1 LRPAP1 HLA-G ZC3HAV1 GPX4 PPARA CDV3 AC012379.1 RECQL CSRP1 PLA2G4B RPS27L DCAF10 BICRAL PIP4K2B IL6ST BCL2L11 POLR3E CAPN1 UBXN7 PURA
CEP43 COMMD1 CEP350 CAST USP3 ST8SIA4 ATP5F1C CDC42SE2 TCF3 ALAS1 GRHPR RBMX STX5 PLD3 CHD1 PPP1CB SHC1 CFAP68 C6orf136 TMEM50B AFTPH EIF3L TMEM268 COPS6 BRD3
ATG13 GADD45A ZCCHC7 INCENP DTX3L NME2 IFT80 NLK EIF3K ASMTL ST3GAL5 MIB1 KIAA0586 TMEM167A BTF3 RPL36 HDHD2 ZNF44 HMGN3 NDUFA6 NDUFB6 CSNK1A1 TMX2 SNRPF FAM162A
C5orf15 ANKHD1 DFFA RPS3 CPEB4 ABCC1 TM7SF2 ZNF805 SMC5 TRAPPC4 THAP5 LARP1 FKBP1A BCL2 MAPKAPK2 FOXO1 BBX HPF1 RMC1 TNFRSF13B HLA-C RHOB MEF2C HCLS1 EIF3B
TMEM67 SNRNP70 MICOS10 CAMK1D GNB1 ADGRL1 PAX8 RAB1A COX7A2L MCTP2 CTSS FDX1 TIPARP HLA-E RAB3GAP2 CLK1 NEK3 CHEK1 TSPYL1 MRPL41 PNN HNRNPUL1 HNRNPU ZNF146 USP7
RPN1 NUP98 NAA50 AMMECR1 ARHGEF2 DMTF1 NEXN GART HDAC9 GPBP1 GOLGA7 PPP1R12A CCNH RPL24 DYNC1H1 PPP1R15B KDSR ACSL5 CNBP VDAC2 S100A11P1 PTMA MAEA RNF187 MED19
NAP1L1 NHLRC3 SCAMP5 ZFAND1 RPL11 SHISA5 VCP GMPS TUBA4A USP47 COX20 SNHG32 ATP5ME IGFBP6 TRA2B RAD51C COX6B1 TOMM40 KLHL6 UBE2D3 IGHV3-30 NUP205 SP3 UBE2E3 Z82188.1
PSMB6 KIF16B SMARCA2 KIF3B NAA35 ZFAND5 REEP5 PSAT1 PSMD2 AGTPBP1 EEF1D ITGA6 SLC25A6 AP4B1 RSL24D1 WDR1 ELK4 RSBN1 JKAMP RRP1B ASNS SNX27 XRCC4 INPP5A TSNAX
BID PEX5 ZNF776 MDC1 TARS1 PEBP1 RAB30 ATP8A1 WAC TFRC RPL7AP6 ARL5A NDUFB2 PPIG FNDC3B RICTOR AFG3L2 AUP1 RPL18A ZNF706 SLC25A3 GFOD3P YWHAE NOSIP RBM33
TMEM192 VDAC1 RP4-595K12.1 KMT2D PABPC3 CPOX CHCHD10 ATP2A3 APOBEC3B TASOR2 MED13 AC100748.2 AC026271.3 CCNT1 ATP6V1H CRAMP1 RNLS FRZB H2BC12 CCDC152 CXXC5 CYLD RP11-181D18.2 MYOM2 CENPO
GAK ABCC10 AC091167.2 RBM5 RBM22 CDC6 PRELID3B NSF NANS THAP12 SP4 IRAG2 ATP6V0E2 SELENOW CCDC14 RMP64 SLC25A46 PRKD2 MFAP1 HNRNPD LDLRAP1 NAA38 CPSF7 BRK1 CPNE5
SLC41A2 HLTF PDP1 FRMD8 PEX26 NDUFB7 OTUD6B-AS1 RALGPS2 AREG TUBE1 SERBP1 FCRL5 MAPK1 MRPL32 FZR1 PMEPA1 TEX10 ATP5MC2 KIAA0040 EIF3F CCNL1 HYI RPL19 NOP16 CNDP2
RP5-862P8.2 PPP1R7 PGBD2 RP9P ZFAND3 FCRLA SRSF5 SRSF3 PHB1 RWDD1 TPST2 ZNF10 HYPK RPL14 AC012354.5 GPR137 ANAPC11 CDK13 ST3GAL6 LDLRAD4 SHFL EIF4E2 MAF1 WDR82 QARS
TNNI3K POM121 STRBP SNORD35A PDS5A BAZ2B SIRT7 TRMT61A CCNA2 EMSY NCOA6 HNRNPK ZNF567 DCP2 FH FAM124A RAB40B MAT2A SECISBP2 PPP1CC RRAGA PTK2B NDUFV1 LACTB LMAN2
MORF4L1 MARCHF7 TMTC2 GALM RP11-658F2.8 AC008763.1 NOP14 MCC UBE2D2 USP4 PSMB9 AC000120.8 TERF1 MRPS17 HARS1 TRIM66 KATNBL1 UBR1 RLIM HMBS RP11-497D6.4 RCSD1 AP2A2 RIPK3 ATXN7
SEPTIN2 TPCN2 PRKD3 SARAF PTDSS1 JAK3 ANAPC5 PLAG1 NDUFA3 TMEM14B MTDH MRPL36 MRPL48 TRAPPC13 TNRC6A FBF1 SHQ1 FUNDC2 EIF3G MCL1 UGGT2 MLLT6 SNHG6 USP32 RBM17
ACAP2 USP6 CPSF4 BDP1 DUT PTAR1 SNORA7A SYNE3 BMS1 PDE4B AC016525.1 TMEM60 NETO2 BTF3L4 UBE2H ADO RAB27A LYPLA2 CLK4 SNORD50B TMSB10 DDX42 DZIP3 MYO1E SEC61A1
OLA1 LRP10 ZZEF1 LAMA3 UBE4B MEF2D OCIAD2 TAF10 SLC25A17 PSMA1 CYBA DPP8 OPN3 AFF4 MFF EFHC1 RPS6 TET1 GANAB ARHGAP1 GPR160 TRPT1 CHIC1 PICALM RAF1
NBN CSGALNACT2 RPL4 ETFA ERLIN2 BZW1 RP13-258O15.1 FBXO11 ABHD17A ISCA1 CTB-79E8.3 TM9SF3 UCKL1 UBE2K BRD10 PHGDH TAX1BP1 ARMC7 RPS20 BUD31 HS2ST1 EVI2A OSBPL3 NDUFB11 TSLIG1
ZFAS1 CD2AP MBNL3 PSME1 SREK1IP1 CGGBP1 RO60 ZNF766 RP11-721G13.1 SRP9 CTB-109A12.1 LUC7L3 ZHX2 ATP5PF NDUFB4 PRDX5 ATPAF1 AKAP7 HNRNPA3 LDHB CNIH1 GTPBP8 CYB561A3 PRKCE NBR1
MARCHF5 PLTP PIGF PPWD1 CSTF3 AC126118.1 MKX TMBIM4 KLF2 MIR1227 TRIM28 ZNF343 SNORD34 RASA2 MARCHF6 TRIM5 SRRM2 RPS27A RPA1 STOM TMEM209 DBR1 SSU72 NCAPG FZD3
KRAS RP11-220I1.1 PSMB7 PPIA LDHA PHF14 USP53 PI4KAP2 SMARCA4 SAFB MAP2K6 TOMM20 ERG28 SCARB2 JMJD8 RPL35 PTPMT1 ZNF395 HNRNPA1 ECPAS TAB2 RPL5 ANP32A USP8 ACTG1
GNAS SULT1A4 COXFA4 GNPTAB TENT5C TXNDC17 INTS11 RP11-277L2.2 GRK5 ATP6V0D2 ZBED5 C5orf24 EIF4G2 ARHGAP35 FMO4 RSBN1L NDUFB5 RHPN2 RPS6KA2 AHNAK TMEM203 SNORD22 RPS10 GET1 TMX1
NGRN EP300 AC068446.1 RPL36AL PRKAR2A TMEM42 AIG1 ARLN PM20D2 TMT1A DHRS4L2 NIT2 STK17A SEC62 NDFIP1 EPB41L4A-AS1 LITAF PFKM CHD4 ALKBH5 SLC12A2 METTL9 KIAA1191 BECN1 H2AZ1
FOXN3 JMY PTBP1 BMI1 HACD2 CRBN ATOSB SLC38A1 LTBP3 GNL1 INSR PWWP2A RNF10 PFDN5 KICS2 TALDO1 COX7C ANKRD44 RBKS PUM1 EFCAB14 RER1 MYC PBRM1 PARVB
CNOT2 PRPF8 TP53 TTC17 ITSN1 RPL38 PAFAH1B1 MATR3 NLN FXR1 IMPDH2 SNRPD2 ANKRD13C GRK6 NCBP2 ATF7IP2 LAMC1 ANKHD1-EIF4EBP3 DUSP6 FAM32A HNRNPA0 ADD1 ZC3H4 ETFRF1 NBEA
UXS1 TMEM80 NDUFB8 ATP1A1 RAD1 RP3-402G11.5 ZDHHC5 LNPEP TJP2 PSMD14 RYBP IRF2BPL MCCC2 HIPK2 CDNF MLKL IFI16 MFAP3 GLCCI1 DCAF1 RLIG1 ADNP RPS16 IKZF1 APC
HNRNPH1 PLEKHA2 ATP6V1G1 ICAM3 TDRD7 ASXL2 MYCBP ADAM21 TSLIG3B NOP53 USP34 PDSS1 BRD8 RAB3D ATXN10 NDUFA2 GNL2 PAIP1 PBXIP1 GARS1 HLA-B ARHGAP5 TRIP12 NDUFAB1 YY1AP1
CD53 CTR9 RAE1 SEPTIN9 UBE3A PGGT1B IARS1 CCNDBP1 TOR4A CMTM6 SNRNP200 USP38 TRIAP1 SLC35E1 PRRC2C KMT2E CHMP2B NEO1 TRIR RRBP1 IREB2 RBM26 C9orf78 GPI ASNSD1
RASGRP1 LGALS8 RPL15 SAE1 MDFIC RBM8A COX6C MRPS21 CCT5 NDUFAF7 FOLR1 DKC1 UGT8 PSMA4 MREG RP6-11O7.2 PRCP CAMLG WSB1 MKRN1 NDUFV2 AC114737.4 PLAA ELAVL1 SF3A3
CDKN1A SENP6 ACVR1C PNISR NARS1 NRBF2 GOLGA8A DEDD2 UQCRFS1 KLHL15 MAN2A1 RC3H2 PPP6C CTD-2514K5.2 ATG4B ENTPD1 SLTM COX17 RP11-592N21.1 EPM2AIP1 PTER SON XPO1 AGL PSMB4
ALDOA CAAP1 F7 ZBTB10 YWHAQ LRPPRC HDDC2 AC108134.2 GAPVD1 GGTLC1 TOP2B MFAP3L RPS28 MRPL50 HNRNPDL KIAA1143 CAPN2 ANKEF1 DCTN3 SLC50A1 RBIS PAPOLG TJAP1 ECHDC1 EPHB4
THADA GDI1 MYL6 CACYBP EPS15 DMAC2 CCDC32 NACC1 MUM1 RNF145 AZI2 DDX3Y ARHGEF37 UIMC1 CTNND1 SCYL2 CSNK1E SBDS CEP44 NOD2 SPOPL FBXW11 PEX1 RPUSD3 ARL3
HP1BP3 BST2 MALAT1 WASH6P HNRNPC NDRG1 TAP2 FMC1 ATR SLC29A1 SNORA44 TRMT112 PTPRS LRRC8A EME1 RAB14 NDUFAF8 ATF6 ZMAT1 MOB3A RPS17P5 RGPD6 TMBIM1 HLA-J OFD1
HACL1 CBX7 CHID1 RPS7 TUBB4B PSMB1 CYTIP FKBP5 PILRA USP1 AMACR P2RY8 ERP29 RAB2A RPL10A MKNK1 DCAF16 SGK1 GEMIN2 CLNS1A IER2 DHX36 ZBTB38 KAT2B FAM30A
ICE2 BABAM2 BMP6 TCEAL9 AURKAIP1 TIMP2 COX5B CAMK1G TSPAN31 IL37 GRSF1 CXXC1 RC3H1 C12orf75 VRK3 PPFIA1 KLF13 NMD3 MVK WDR43 ST13 MKS1 ZNF34 GNE KLF3
KDM2A GFM1 CALM1 SIK3 RSRC2 LSM4 DNAJC13 NRDC CREBBP RBX1 AC096772.6 KDELR3 BTG2 AIRIM MINDY3 DHFR2 TCF4 SDR39U1 NDUFA5 SNHG8 FBXL20 PANK3 RTN4 TRIM52 ARPC5L
HOXC4 NFE2L1 SIGMAR1 LRRC47 EIF3H KDM3A NUS1 FNIP1 TMEM245 SURF4 KMT2A RABGGTB H2AZ2 ELOVL5 SVIP RPL35A KIAA0232 CCT4 METTL5 DR1 SNORD60 TMEM87A GTF3C6 HELZ POC1B
HIGD2A TRIM39 NME1-NME2 FAM171B DNAJC25 HNRNPH3 PURB DAZAP1 SKA2 YTHDC2 LA16C-60G3.8 RBM6 UGCG PHF21A TBCD SMARCC1 UQCRH VPS13C PEA15 MBNL1 UQCRB BMP2K METTL13 RAD51D ZNF212
PDE3B TAPBPL URM1 COPS9 ACTR6 ING3 EPRS1 MAP3K1 LMBR1L TOB1 MYRF PKP4 PRDX3 TRRAP TSPAN17 AQP12A IK RPL37 FDFT1 PGF SLIRP MOB4 NUP160 HUWE1 RRM1
RPL29 FADD CST3 CHMP3 ARIH2 GSS PARP6 TOR3A MED1 IGLJ3 SPG11 SNORD14E DEFB105A STX10 MSL3 RPL13A RNF7 ALKBH7 HNRNPM PLCL2 GAS5 RP3-468B3.3 YY1 COPZ1 NEAT1
ATG2B SEC16A RIF1 P4HA1 NHP2 IGHMBP2 UFD1 UBTF HEATR5B ADRM1 RAD51 IFNAR2 REX1BD PTPN22 TMEM243 PPA2 NSA2 PTEN MAP2K4 DDHD2 PDXDC1 RBPJ ATP5PO RPL18 MICOS13
GADD45GIP1 TUFM CTCF SPTLC1 AGPAT3 GAS6 SLC1A5 EMC7 NBR2 SNRPA1 TIMM44 PPA1 ALDH6A1 RPLP2 RP11-432M24.4 COX8A APPL2 DOCK8 PKD2 U2SURP LRRN1 F11R RBMS1 PTP4A3 PCNP
NR3C1 ZNF200 RPS12 NDUFS1 C19orf53 PLEKHF2 STAU1 SNORA67 SSBP1 MKLN1 NPHP3 SLC25A22 RPL13 DMAC1 KMT2C UXT EXT1 THOC2 TET2 RMDN3 ARL2BP TMEM38B DENND2C H2BC21 MDH2
HNRNPA2B1 DDX39A MALSU1 CELF1 SMC4 TSC22D3 RP11-5N23.2 TMEM109 CUL5 HDAC6 CC2D1A TMED8 CHERP CLIC1 ITGB1 XRN1 SOCS5 UBA1 DBP PTPRK ELOB FUS GSTCD LSR WDR3
C1QBP THUMPD1 DDIT4 MBD4 IGF2R POLR2F H2AC19 HMCES FBXW2 AGFG1 RTF1 CCT8 CRIPAK RPL8 NDUFA11 C15orf61 SNORA65 ST20 CDK8 CREBRF MRPS24 AHCTF1 MTERF3 SMARCA5 ICE1
RP11-25I15.3 IGLV4-3 EEF1B2P3 C1QTNF7 TBCA IFITM1 BRD4 POLR3GL OTUD6B PSME2 CCNI CBX3 PPP4R3B LTAP1 FAAH2 BTBD1 SLC25A5 ELOA CSDE1 ZNF24 ECI2 CEBPB RP11-392O18.1 CERT1 UHRF2
LAPTM4B PPP1R10 SEC22A FAM120A SCFD1 RP3-486D24.1 SCAND1 C1orf74 ZMAT3 KAT7 SEC22C ZBTB21 NXPE3 GPANK1 MCM6 DHX15 TCEAL4 TEX9 GUSB PCBP2 ZMAT2 DPP7 KPNB1 ZDHHC13 SMIM7
RP11-785H5.1 VEZF1 IDH2 AP1G1 ZMYM2 ANKRD27 HECTD1 DNAJC19 EIF1B RNU7-1 USP30 API5 WDR48 IER5 RFC1 KARS1 ANXA7 ELOC NUDT4 AKAP9 DENND4C OGT LAMTOR4 TBC1D1 CARS1
MAGEB2 LYSMD2 POLG RPL31 NIPBL SELENOH HSD17B12 AC090937.2 OGFOD1 STOML2 WARS1 IRAK1 CDK5RAP3 BSDC1 SLC33A1 TAF1D VPS53 IDH1 POLR2B EML4 PGLS CALR MRPL47 MRC2 BAG1
TOMM7 VANGL1 COX7B LSM7 MTHFD1 CEP120 MAP3K2 RP1-44A20.4 RPL37A ERCC6 MACF1 YTHDC1 RANGAP1 ATP5F1E NDUFS5 UBL5 RPL27 DHX29 TM2D2 COL1A2 HYOU1 CDC27 SERTAD2 GGACT VDR
RHOBTB3 ELP1 SNORA21 PSMC5 ACTR3 IPO5 ZNF655 VAV3 SUB1 PABIR2 MYO1C GTPBP4 HSPA14 MTIF3 HIPK1 RREB1 ASCC3 ATP5F1D RTRAF TAF7 VPS13A MRFAP1 AC124303.3 ICMT ZNF93
HSPA9 AMD1 TNRC6B OXSM DOK3 AP2S1 GTF2A2 AVEN ARID1A LSM14A TNPO1 CHMP5 ETV6 CCNY APLP2 DLG1 ETFBKMT DPY30 PFN2 MLXIP TMEM248 ILF3 TNFAIP2 NMRK1 AC058791.2
SOCS1 TNS3 PSMD13 HTRA2 THOC7 ATP7A FBXL7 PRKCB EIF4EBP2 STX17 CACNG6 MYADM PAIP2 JUNB SMURF2 EIF5 MED26 ZNF654 ZCCHC17 SLC22A14 MAML2 PON2 HTATIP2 RP11-691N7.6 MAP2K2
TMEM14C IGHV4-61 ZNF711 TLE5 ENTPD4 SMAD5 PRDX2 NCOR2 CUTA DTD1 EIF2AK2 PPP2R5D NET1 TBC1D20 PSMB8-AS1 FBXL4 ARFGEF1 ZNF136

Signature: BoneMarrow_Zhan07_2181genes
Table S1. Genes significantly differentially expressed between NPC and MGUS Note: + Score means higher expression in MGUS than in NPC.
